# GO0019933 camp mediated signaling

Organism: Mus musculus
Source: miEAA, miRWalk GO mature

microRNAs (14):
mmu-let-7b-5p mmu-miR-124-3p mmu-miR-145a-5p mmu-miR-149-5p mmu-miR-17-5p mmu-miR-190a-5p mmu-miR-19b-3p mmu-miR-24-3p mmu-miR-301b-3p mmu-miR-324-3p mmu-miR-340-5p mmu-miR-758-3p mmu-miR-7b-5p mmu-miR-9-5p
